# ribose phosphate biosynthetic process

Organism: Saccharomyces cerevisiae S288C
Source: Gene Ontology annotations
Aspect: biological process
Evidence codes: IBA biological aspect of ancestor; IDA direct assay; IMP mutant phenotype

The chemical reactions and pathways resulting in the formation of ribose phosphate, any phosphorylated ribose sugar.

Genes annotated directly (1):
- SHB17 (sedoheptulose-bisphosphatase): involved in, IDA PMID:21663798; IMP PMID:21663798; IBA

Further genes annotated to more specific terms (70):
FMN1, PRS3, URA4, DAS2, ADE12, ADE13, ATP5, ATP17, URA10, AMD1, ATP8, RNR4, URK1, NCA3, ATP15, URA3, MCO10, XPT1, ADE4, IMD2, RNR3, TIM11, ATP19, IMD3, CDD1,
ADE8, ADK2, URA2, GUK1, ATP16, APT1, URA6, ATP18, ADE17, ATP20, RNR1, IMD4, URA5, ADE57, RNR2, OLI1, HPT1, FCY1, SNZ2, GUA1, URH1, URA7, ATP3, ADE16, FUR1,
PRS1, ATP6, APT2, PRS5, URA1, PRS2, ATP1, ATP4, ATP2, PRS4, YNK1, URA8, ADE2, ADE1, CYR1, ATP14, ADK1, ADO1, ADE6, ATP7

Identifier: GO:0046390
Synonyms: ribose phosphate anabolism; ribose phosphate biosynthesis; ribose phosphate formation; ribose phosphate synthesis
Parent terms: is a ribose phosphate metabolic process; is a organophosphate biosynthetic process; is a carbohydrate derivative biosynthetic process
Child terms with annotated genes: 5-phosphoribose 1-diphosphate biosynthetic process (5); ribonucleotide biosynthetic process (65)
